SACS (Homo sapiens): relations recorded in curated interaction databases

SACS interacts with ACTN4 (IntAct/BioGRID/HPRD) [PMID 16713569]; ADGRG2 (HPRD) [PMID 15174051]; ADRA1B (HPRD) [PMID 15174051]; ADRB2 (IntAct/BioGRID) [PMID 28298427]; AGA (HPRD) [PMID 15174051]; AHSG (HPRD) [PMID 15174051]; ALB (IntAct/BioGRID/HPRD) [PMID 15174051]; AMPD3 (HPRD) [PMID 15174051]; AP1M1 (HPRD) [PMID 15174051]; AP4E1 (HPRD) [PMID 15174051]; APOA1 (HPRD) [PMID 15174051]; APOA2 (HPRD) [PMID 15174051]; APOA4 (HPRD) [PMID 15174051]; APOC1 (HPRD) [PMID 15174051]; APOC2 (HPRD) [PMID 15174051]; APOC3 (HPRD) [PMID 15174051]; APOE (HPRD) [PMID 15174051]; ATM (HPRD) [PMID 15174051]; ATOH1 (BioGRID) [PMID 27542412]; BBC3 (HPRD) [PMID 15174051]; C3orf18 (BioGRID) [PMID 33961781]; CABLES1 (HPRD) [PMID 15174051]; CAMTA1 (HPRD) [PMID 15174051]; CCDC8 (BioGRID) [PMID 24711643]; CDC45 (HPRD) [PMID 15174051].
SACS interacts with CDCP1 (HPRD) [PMID 15174051]; CEP44 (HPRD) [PMID 15174051]; CFB (HPRD) [PMID 15174051]; CFD (HPRD) [PMID 15174051]; CFH (HPRD) [PMID 15174051]; CHKB (HPRD) [PMID 15174051]; CLCA2 (HPRD) [PMID 15174051]; CNOT1 (HPRD) [PMID 15174051]; CRB1 (HPRD) [PMID 15174051]; CROT (HPRD) [PMID 15174051]; CST3 (HPRD) [PMID 15174051]; CTSL (HPRD) [PMID 15174051]; DCD (HPRD) [PMID 15174051]; DERL1 (HPRD) [PMID 15174051]; DGKG (HPRD) [PMID 15174051]; DHFR2 (BioGRID) [PMID 34079125]; DICER1 (HPRD) [PMID 15174051]; DISC1 (IntAct) [PMID 31413325]; DMD (HPRD) [PMID 15174051]; DNAJA2 (BioGRID) [PMID 33957083]; DNAJC7 (BioGRID) [PMID 33957083]; DSCAM (IntAct) [PMID 35914814]; EFNB1 (BioGRID) [PMID 33961781]; ENPP6 (IntAct/BioGRID) [PMID 26186194, 28514442, 33961781]; F2 (HPRD) [PMID 15174051].
SACS interacts with F7 (HPRD) [PMID 15174051]; FBXL13 (BioGRID) [PMID 29348145]; FGA (HPRD) [PMID 15174051]; FKBP5 (BioGRID) [PMID 35271311]; FN1 (HPRD) [PMID 15174051]; GABBR1 (HPRD) [PMID 15174051]; GARIN5B (HPRD) [PMID 15174051]; GCN1 (HPRD) [PMID 15174051]; GFAP (HPRD) [PMID 15174051]; GJC2 (HPRD) [PMID 15174051]; GPR17 (BioGRID) [PMID 33961781]; GRAP2 (HPRD) [PMID 15174051]; GSN (HPRD) [PMID 15174051]; HNRNPA0 (IntAct/BioGRID) [PMID 30021884]; HNRNPH1 (BioGRID) [PMID 35271311]; HP (HPRD) [PMID 15174051]; HPX (HPRD) [PMID 15174051]; IGDCC4 (HPRD) [PMID 15174051]; IGHG1 (HPRD) [PMID 15174051]; IGKC (HPRD) [PMID 15174051]; ITGA2 (HPRD) [PMID 15174051]; ITGB5 (HPRD) [PMID 15174051]; ITIH1 (HPRD) [PMID 15174051]; JARID2 (HPRD) [PMID 15174051]; KCNMA1 (HPRD) [PMID 15174051].
SACS interacts with KLK3 (HPRD) [PMID 15174051]; KRT1 (HPRD) [PMID 15174051]; KRT10 (HPRD) [PMID 15174051]; KRT13 (HPRD) [PMID 15174051]; KRT14 (HPRD) [PMID 15174051]; KRT16 (HPRD) [PMID 15174051]; KRT5 (HPRD) [PMID 15174051]; KRT6A (HPRD) [PMID 15174051]; KRT6B (HPRD) [PMID 15174051]; KRT9 (HPRD) [PMID 15174051]; LAT (HPRD) [PMID 15174051]; LDB3 (HPRD) [PMID 15174051]; MIA2 (HPRD) [PMID 15174051]; MOCS3 (IntAct/BioGRID) [PMID 28514442, 33961781]; MYC (IntAct) [PMID 21150319]; MYL4 (HPRD) [PMID 15174051]; MYO10 (BioGRID) [PMID 36861887]; NCOA3 (HPRD) [PMID 15174051]; NLRC4 (HPRD) [PMID 15174051]; NPHS1 (HPRD) [PMID 15174051]; OBSL1 (HPRD) [PMID 15174051]; OR2T6 (HPRD) [PMID 15174051]; OR3A2 (HPRD) [PMID 15174051]; OR8D2 (HPRD) [PMID 15174051]; P4HA2 (IntAct/BioGRID) [PMID 30021884].
SACS interacts with PALB2 (HPRD) [PMID 15174051]; PARP1 (BioGRID) [PMID 35013556]; PCDH1 (HPRD) [PMID 15174051]; PCED1B (HPRD) [PMID 15174051]; PDE4B (HPRD) [PMID 15174051]; PDZRN4 (HPRD) [PMID 15174051]; PEG3 (HPRD) [PMID 15174051]; PF4V1 (HPRD) [PMID 15174051]; PICK1 (IntAct/BioGRID/HPRD) [PMID 16713569]; PLA2G4F (HPRD) [PMID 15174051]; PLAG1 (HPRD) [PMID 15174051]; PLEKHA4 (BioGRID) [PMID 31091453]; PLK1 (IntAct/BioGRID) [PMID 26496610]; POLR1H (IntAct/BioGRID/HPRD) [PMID 16713569]; POU6F2 (HPRD) [PMID 15174051]; PPBP (HPRD) [PMID 15174051]; PPP1CA (IntAct/BioGRID) [PMID 19389623]; PRG4 (HPRD) [PMID 15174051]; PRKN (BioGRID) [PMID 35256949]; PRPH (BioGRID) [PMID 34079125]; PRSS3 (HPRD) [PMID 15174051]; PSMA3 (BioGRID) [PMID 19208651]; PTBP3 (IntAct) [PMID 22575643]; QTRT2 (HPRD) [PMID 15174051]; RANBP2 (HPRD) [PMID 15174051].
SACS interacts with RANBP3 (HPRD) [PMID 15174051]; RESF1 (HPRD) [PMID 15174051]; RLF (HPRD) [PMID 15174051]; RYR2 (HPRD) [PMID 15174051]; SCAF1 (HPRD) [PMID 15174051]; SCN5A (HPRD) [PMID 15174051]; SEC61B (HPRD) [PMID 15174051]; SEMA6C (HPRD) [PMID 15174051]; SERPING1 (HPRD) [PMID 15174051]; SETX (HPRD) [PMID 15174051]; SGO2 (HPRD) [PMID 15174051]; SH3BP5 (HPRD) [PMID 15174051]; SLA2 (HPRD) [PMID 15174051]; SLC1A5 (HPRD) [PMID 15174051]; SLC25A13 (HPRD) [PMID 15174051]; SLC9A8 (HPRD) [PMID 15174051]; SNCA (BioGRID) [PMID 36634849]; SOD1 (IntAct/BioGRID) [PMID 30021884]; SORBS3 (HPRD) [PMID 15174051]; SPAST (HPRD) [PMID 15174051]; SPATA31A7 (HPRD) [PMID 15174051]; SPSB4 (BioGRID) [PMID 33961781]; ST13 (HPRD) [PMID 15174051]; TACSTD2 (BioGRID) [PMID 33961781]; THRAP3 (HPRD) [PMID 15174051].
SACS interacts with TIAM1 (HPRD) [PMID 15174051]; TIPARP (BioGRID) [PMID 35439318]; TLN2 (HPRD) [PMID 15174051]; TMEM115 (HPRD) [PMID 15174051]; TP63 (IntAct/BioGRID) [PMID 20085233]; TRAPPC11 (HPRD) [PMID 15174051]; TRIM25 (BioGRID) [PMID 29117863]; TRIM29 (IntAct/BioGRID) [PMID 26496610]; TRIM67 (BioGRID) [PMID 36215168]; TSC22D1 (HPRD) [PMID 15174051]; TSC22D4 (IntAct/BioGRID/HPRD) [PMID 16713569]; TTN (HPRD) [PMID 15174051]; TTPAL (HPRD) [PMID 15174051]; TTR (HPRD) [PMID 15174051]; UBE3A (BioGRID) [PMID 23671107]; USP3 (BioGRID) [PMID 33961781]; VIM (BioGRID) [PMID 34079125]; VIRMA (BioGRID) [PMID 29507755]; ZNF232 (HPRD) [PMID 15174051]; ZNF292 (HPRD) [PMID 15174051].